GO term: granzyme-mediated programmed cell death signaling pathway
Species: Rattus norvegicus
Database: Gene Ontology annotations
Description: The series of molecular signals induced by granzymes which triggers the cell death of a cell. The pathway starts with reception of a granzyme signal, and ends when the execution phase of cell death is triggered. Granzymes are serine proteases that are secreted by cytotoxic T cells and natural killer cells to induce cell death in target cells.
Identifier: GO:0140507
Parent terms: is a signal transduction; part of programmed cell death
Child terms with annotated genes: granzyme-mediated apoptotic signaling pathway (1)
Aspect: biological process
Evidence codes: IBA biological aspect of ancestor; IEA electronic annotation; ISO sequence orthology; ISS sequence or structural similarity

Genes annotated directly (6):
- Bnip3 (BCL2 interacting protein 3): involved in, IEA; ISO
- Gzma (granzyme A): involved in, IBA; IEA; ISO
- Gzmb (granzyme B): acts upstream of or within, ISO | involved in, ISS; IBA; ISO
- Gzmk (granzyme K): involved in, IBA
- LOC102553861 (granzyme-like protein 1-like): acts upstream of or within, ISO | involved in, IBA; ISO
- Srgn (serglycin): involved in, ISS; IBA; ISO

Genes annotated directly: involved in, ISO (4):
- Gsdme (gasdermin E)
- Lamp1 (lysosome associated membrane protein 1)
- Nkg7 (natural killer cell granule protein 7)
- Prf1 (perforin 1)

Further genes annotated to more specific terms (1):
- Ube4b (ubiquitination factor E4B)
